Disease: mucopolysaccharidosis type IIIB
Species: Rattus norvegicus
Database: Rat Genome Database disease ontology annotations
Description: A mucopolysaccharidosis III characterized by neurodegeneration, behavioral problems, mild skeletal changes, and shortened life span that has material basis in homozygous or compound heterozygous mutation in NAGLU on chromosome 17q21.2.
Identifier: DOID:0111394
Synonyms: MPS 3 B; MPS3B; MPS III B; MPS IIIB; MPSIIIB; MPS IIIB - Sanfilippo syndrome B
Parent terms: is a autosomal recessive disease; is a mucopolysaccharidosis III
Evidence codes: ISO sequence orthology

Genes annotated directly (2):
- Naglu (N-acetyl-alpha-glucosaminidase): ISO from OMIM; ISO from ClinVar PMID:10094189
- Pak3 (p21 (RAC1) activated kinase 3): ISO from ClinVar PMID:25666757
